Gene list: MP_ABNORMAL_DIASTOLIC_FILLING_VELOCITY
Species: Mus musculus
Database: MSigDB 2026.2.Mm, Mammalian Phenotype Ontology
Description: anomaly in the rate of fluid inflow to the heart during diastole compared to controls; usually measured in the left ventricle; altered filling velocity often contributes to various cardiovascular disorders
Exact source: MP:0004009

Members (5):
Cox6a2, Fbn1, Rbm20, Ttn, Xirp2
